Organism: Homo sapiens
Source: Harmonizome dataset HPO Gene-Disease Associations
Set type: phenotype
Association: gene-phenotype associations by mapping disease genes to disease phenotypes
Measurement: association by data aggregation

Genes (39):
- ANKRD11 (ankyrin repeat domain 11)
- SIX1 (SIX homeobox 1)
- BCOR (BCL6 corepressor)
- CHD7 (chromodomain helicase DNA binding protein 7)
- NAA10 (N-alpha-acetyltransferase 10, NatA catalytic subunit)
- HDAC8 (histone deacetylase 8)
- VPS13B (vacuolar protein sorting 13 homolog B)
- EYA1 (EYA transcriptional coactivator and phosphatase 1)
- SIX5 (SIX homeobox 5)
- SUFU (SUFU negative regulator of hedgehog signaling)
- FGFR1 (fibroblast growth factor receptor 1)
- PTEN (phosphatase and tensin homolog)
- KDM6A (lysine demethylase 6A)
- POLR1D (RNA polymerase I and III subunit D)
- SEMA3E (semaphorin 3E)
- PTCH2 (patched 2)
- EFTUD2 (elongation factor Tu GTP binding domain containing 2)
- FGF3 (fibroblast growth factor 3)
- GPC3 (glypican 3)
- PTCH1 (patched 1)
- CTNND2 (catenin delta 2)
- SEMA5A (semaphorin 5A)
- CCDC22 (CCC complex scaffolding subunit CCDC22)
- UBE3B (ubiquitin protein ligase E3B)
- SALL1 (spalt like transcription factor 1)
- WASHC5 (WASH complex subunit 5)
- MED12 (mediator complex subunit 12)
- POLR1C (RNA polymerase I and III subunit C)
- B3GLCT (beta 3-glucosyltransferase)
- TCOF1 (treacle ribosome biogenesis factor 1)
- ALX3 (ALX homeobox 3)
- FLNB (filamin B)
- IRX5 (iroquois homeobox 5)
- KIF7 (kinesin family member 7)
- GNAI3 (G protein subunit alpha i3)
- GJB6 (gap junction protein beta 6)
- KMT2D (lysine methyltransferase 2D)
- GJB2 (gap junction protein beta 2)
- SF3B4 (splicing factor 3b subunit 4)

Set: skin tags
Cutaneous skin tags also known as acrochorda or fibroepithelial polyps are small benign tumours that may either form secondarily over time primarily in areas where the skin forms creases, such as the neck, armpit or groin or may also be present at birth, in which case they usually occur in the periauricular region. (Human Phenotype Ontology, HP_0010609)
Link: http://compbio.charite.de/hpoweb/showterm?id=HP:0010609
